Organism: Homo sapiens
Source: Enrichr library Rummagene signatures
Set type: gene sets mined from supplementary tables of open-access papers
Resource: https://rummagene.com/

Labelled down (76):
AFDN, AGAP2, ATAD1, ATP9A, ATRX, BLNK, BMI1, BMPR1A, BTBD9, CASD1, CDC42SE2, CDC7, CEP290, CHMP7, COMMD3-BMI1, DHRS13, DNAJA3, DNMT3A, DOCK9, EMB, EPB41, FBXW4, FNBP1, GALNT10, GART,
GCSAM, GRK2, GTPBP8, IGF1R, IKZF3, IKZF5, KIF3A, KIF5C, LIG3, MAN1C1, MINPP1, MPRIP, MTMR1, NKTR, NLRC5, NOG, ODF2L, OTUD3, OTUD7B, OVGP1, PDE4D, PITPNC1, PLEKHA2, PLXDC1, PPFIBP2,
PSD4, PSME4, PTPRC, RFFL, RFX5, SACM1L, SAMD12, SERPINH1, SETD2, SLC18B1, SP140, SP140L, SPRY1, ST6GAL1, STK4, STYK1, TAF8, TIAL1, TRAPPC10, TRIB2, TTC14, TXK, WDR33, WDR5B, ZBTB10,
ZNF507

Gene set: PMC4182888-12864 2014 6490 MOESM15 ESM.xlsx-down-mRNA-Unnamed 4
Study: PMC4182888
